Set: Dysdiadochokinesis
Species: Homo sapiens
Database: Enrichr library DisGeNET
Set type: genes associated with a disease
Resource: https://www.disgenet.org

Genes (32):
ABCB7, AFG3L2, ATXN1, ATXN10, ATXN2, CCDC88C, COQ8A, DAB1, ELOVL4, FA2H, FMR1, GRID2, GRM1, KCNJ10, MRE11, PDE8B, PDGFB, PDGFRB, PLA2G6, POLR3B, PPP2R2B, SETX, SLC18A2, SLC20A2, SLC9A1,
SPTBN2, SQSTM1, TTC19, TTPA, VLDLR, WDR81, XRCC4
